Relations of Homo sapiens WEE1 in MSigDB transcription factor motif sets, through Pathway Commons

WEE1 has its expression controlled by ATF2; CEBPA; E2F1; FOXF2; HIF1A; HNF1A; LEF1; MAX; MYC; MYCN; NFIL3; RB1; SOX9; SP1; STAT3; TFDP1.